Organism: Homo sapiens
Source: GenCC gene-disease validity submissions

Genes (1):
- GRHL3 (grainyhead like transcription factor 3): strong (autosomal dominant, Ambry Genetics); strong (autosomal dominant, Labcorp Genetics (formerly Invitae)) PMID:22590528 PMID:22829784; definitive (autosomal dominant, G2P) PMID:24360809; strong (autosomal dominant, PanelApp Australia) PMID:24360809 PMID:29500247

Disease: van der Woude syndrome 2
Identifier: MONDO:0011712
